Organism: Rattus norvegicus
Source: miEAA, MNDR precursor

microRNAs (1):
- rno-mir-146a

microRNA set: Meningitis escherichia coli
